# ZNF260 (zinc finger protein 260)

Organism: Homo sapiens
Source: ChEA3 tissue library, adipose
Content: genes co-expressed with the factor in samples of this tissue

Co-expressed genes (300):
USO1, MIB1, ACAP2, IBTK, SKIC3, SLC30A9, SPAST, FBXO28, LMBRD2, PPP4R2, SMARCAD1, STYX, TRIM23, TAF2, CHM, FKTN, ZNF616, APPBP2, CAND1, YME1L1, EDEM3, LRRC58, GTPBP10, KIAA1586, RBAK,
TGS1, DHX29, RIMOC1, CDC40, GUF1, LEMD3, HLTF, ZNF614, RANBP6, ANKRD13C, MIER3, WASHC4, AASDH, ZNF45, DNAJC24, FERRY3, SLC35A5, UTP15, CUL5, REEP3, PREPL, SLC30A6, MFAP3, POLR2B, PHF20L1,
ZNF770, ZFR, CDC27, UHMK1, SSR1, LNPK, TMEM184C, ZZZ3, ZNF17, HBS1L, UBE4A, PRKD3, NSUN3, VEZT, LARS1, KLHL28, UTP23, HCFC2, REST, CEBPZ, ZNF197, FASTKD2, ZBTB11, ARL6, EFR3A,
LTN1, CCNT1, INTS2, MIA3, ZNF184, USP38, CARNMT1, SIKE1, AP4E1, EXOC8, NOC3L, KBTBD6, TMTC3, MPHOSPH9, ZBTB6, RBBP9, AGPS, DCAF17, ZNF280C, TFAM, USP47, LZIC, CLCN3, RPE, ACSL4,
PANK3, ZMYM1, ZYG11B, ATP11B, PTPRK, PHF6, ZNF569, PTAR1, HELQ, ANKIB1, SEC23A, VPS50, MSANTD4, TNPO1, ZBTB24, LYRM7, ATR, ZNF12, TMED5, WDR47, ZNF146, IFT74, AP3B1, RAB3GAP1, GFM1,
TMEM167A, TTC21B, TOGARAM1, MTDH, GFPT1, PHAX, ZNF420, SPRTN, PTPN13, SOCS4, STRN3, MOSPD2, PTCD2, ITCH, CLPX, SELENOI, ZNF252P, ABCD3, TBK1, CMTR2, METTL15, PIGN, POT1, MAPK6, ARFGEF2,
ABCE1, ELMOD2, GTF3C3, ZNF644, USP46, TCAIM, TRIM37, NAA30, ZRANB3, GTF2H3, SRPK2, DBT, TOMM70, HAUS6, UBE3A, TRAPPC11, FBXO30, ZNF229, TNPO3, MTERF1, CPD, TRIM24, RNMT, ATMIN, AKAP10,
ZBTB41, ZNF189, YES1, AASDHPPT, GALNT4, DIS3, STAM2, MTREX, C2orf69, ZNF286A, INIP, THAP6, CCNG1, FSBP, CCDC126, XPO4, C5orf22, TDG, SNX14, FNDC3A, ZNF227, SMARCA5, GPR180, JMY, KLHL20,
MTFR1, ZNF626, LRPPRC, SMIM13, FANCM, DPY19L3, ZNF468, OPA1, ZNF776, NAA50, ATAD1, NUP133, FAM217B, FASTKD1, ZNF354C, ZNF225, VPS37A, SPTY2D1, ZMYM4, PHTF1, MANEA, EIF2S1, N4BP2, KLHL9, UBXN2A,
DDX20, G3BP2, PTPDC1, MAGT1, CACUL1, THAP9, PIK3CA, ZNF112, SLC25A46, XPR1, SMAD5, LCORL, DCTN4, CUL2, ZNF148, LYRM2, POLK, MYNN, ZNF613, ARB2A, LIMS1, RB1CC1, ZNF542P, ZKSCAN5, ZNF565,
PNPLA8, RAB3GAP2, QRSL1, ZNF780B, G3BP1, RAP1GDS1, ZDBF2, TRMT1L, SLC30A1, RLIG1, XIAP, ARHGAP12, TXLNG, USP33, ORC3, RLIM, RC3H2, ASB7, MTAP, NKAPD1, LRIF1, ZNF221, TOPORS, HECTD1, PMS1,
FAM114A2, BBS7, ZDHHC20, KIF21A, DZIP3, DMXL1, TRMT5, RAP2A, ERGIC2, EXOC5, ZUP1, ZHX1, ZFP82, ACSL3, DNAJC13, USP25, PIGK, RP2, NDUFS1, TRMT10C, COPB1, LIN54, TASOR2, BAG5, GATC
